# endoplasmic reticulum tubular network maintenance

Organism: Rattus norvegicus
Source: Gene Ontology annotations
Aspect: biological process
Evidence codes: IEA electronic annotation; ISO sequence orthology

The organization process that preserves the endoplasmic reticulum (ER) tubular network in a stable functional or structural state. The ER tubular network is the ER part that comprises the membranes with high curvature in cross-section.

Genes annotated directly (1):
- Lnpk (lunapark, ER junction formation factor): involved in, IEA; ISO

Identifier: GO:0071788
Synonyms: ER tubular network maintenance
Parent terms: is a cellular component maintenance; is a endoplasmic reticulum tubular network organization
